Regulator: Hdgfrp2 (HDGF like 2)
Species: Mus musculus
Database: RegNetwork

Targets (1):
- Hdgf (heparin binding growth factor)
